PMC5189935-pmed.1002201.s013.xlsx-HR-HER2- Amplification-3Q26 2 ERBB2
Homo sapiens, Enrichr library Rummagene kinases

Study: PMC5189935
Set type: gene sets mined from supplementary tables of open-access papers
Resource: https://rummagene.com/

Genes (14):
OTOL1, SLITRK3, GOLIM4, PDCD10, WDR49, ACTRT3, BCHE, SERPINI2, SI, SERPINI1, LRRC34, MYNN, MECOM, ZBBX
